Organism: Homo sapiens
Source: Harmonizome dataset HMDB Metabolites of Enzymes
Set type: metabolite
Association: protein-metabolite associations by manual literature curation
Measurement: association by literature curation

Genes (34):
LIPF, CPT1B, APOC3, DGAT1, APOA4, APOE, MOGAT1, PLB1, CEL, MOGAT3, PNLIPRP2, SLC27A1, LIPC, APOA5, CPT2, MTTP, PNLIP, PNLIPRP1, PNPLA3, MOGAT2, APOA1, LIPA, LPL, CD36, CETP,
LIPE, PNPLA4, P4HB, MGLL, CPT1A, APOB, DGAT2, CES1, LIPG

Gene set: TG(18:0/22:1(13Z)/20:5(5Z,8Z,11Z,14Z,17Z))
Link: http://www.hmdb.ca/metabolites/HMDB45042
